GO term: malate transmembrane transporter activity
Species: Candida albicans SC5314
Database: Gene Ontology annotations
Description: Enables the transfer of malate from one side of a membrane to the other. Malate is a chiral hydroxydicarboxylic acid, hydroxybutanedioic acid. The (+) enantiomer is an important intermediate in metabolism as a component of both the TCA cycle and the glyoxylate cycle.
Identifier: GO:0015140
Parent terms: is a C4-dicarboxylate transmembrane transporter activity
Aspect: molecular function
Evidence codes: IBA biological aspect of ancestor; ISS sequence or structural similarity

Genes annotated directly (2):
- CAALFM_C207580WA (uncharacterized protein): enables, ISS PMID:12794933
- CAALFM_C603390WA (uncharacterized protein): enables, IBA
